MPP4
Homo sapiens, Harmonizome dataset Pathway Commons Protein-Protein Interactions

membrane protein, palmitoylated 4 (MAGUK p55 subfamily member 4). This gene encodes a member of the membrane-associated guanylate kinase (MAGUK) protein family, with an N-terminal PDZ domain, a central src homology 3 region (SH3), and a C-terminal guanylate kinase-like (GUK) domain. The protein is localized to the outer limiting membrane in the retina, and is thought to function in photoreceptor polarity and the organization of specialized intercellular junctions. Alternatively spliced transcript variants have been described, but their biological validity has not been determined. [provided by RefSeq, Jul 2008] (NCBI Entrez Gene Database, 58538)

Link: http://www.ncbi.nlm.nih.gov/gene/58538
Set type: interacting protein
Association: protein-protein associations from low-throughput or high-throughput protein-protein interaction data
Measurement: association by data aggregation

Genes (2):
FASLG, PALS1
